TMED5 (Homo sapiens): relations recorded in MSigDB transcription factor motif sets

TMED5 has its expression controlled by LEF1; NRF1; SP1; STAT1.